# Myelodysplastic syndrome associated with isolated del(5q) chromosome abnormality ORPHA:86841

Organism: Homo sapiens
Source: Enrichr library Orphanet Augmented 2021
Set type: genes associated with a disease
Resource: http://www.orphadata.org/

Genes (101):
APRT ATP5MC2 ATP5MG BTF3 COX4I1 COX7C EEF1B2 EEF1D EEF1G EIF3F EIF3H EIF3K EIF3L FAU FBL HINT1 LSM7 MRPL11 NHP2 NME2 RACK1 ROMO1 RPL10 RPL10A RPL11
RPL12 RPL13 RPL13A RPL14 RPL15 RPL17 RPL18 RPL18A RPL19 RPL21 RPL23 RPL23A RPL24 RPL26 RPL27 RPL27A RPL29 RPL3 RPL30 RPL31 RPL32 RPL34 RPL35 RPL35A RPL36
RPL36A RPL37 RPL37A RPL39 RPL4 RPL41 RPL6 RPL7 RPL7A RPL8 RPLP0 RPLP1 RPLP2 RPS10 RPS11 RPS12 RPS13 RPS14 RPS15 RPS15A RPS16 RPS17 RPS18 RPS19 RPS2
RPS20 RPS21 RPS23 RPS25 RPS26 RPS27 RPS27A RPS28 RPS29 RPS3 RPS3A RPS4X RPS5 RPS6 RPS7 RPS8 RPSA SNRPB SNRPD2 SNRPE TMA7 TMEM258 TOMM22 TOMM7 TRMT112
UBA52
